Organism: Homo sapiens
Source: miEAA, miRBase Seed family mature

microRNAs (1):
- hsa-miR-4489

microRNA set: GGGGCUA
